Gene set: heart primordium
Species: Homo sapiens
Database: Harmonizome dataset TISSUES Curated Tissue Protein Expression Evidence Scores
Set type: tissue
Association: protein-tissue associations by integrating evidence from manual literature curation
Measurement: association by literature curation

Genes (9):
HAND2 KLHL31 LBH MED29 TRIM45 ZNF322 ZNF382 ZNF383 ZNF480
